UBE3A (ubiquitin protein ligase E3A)
Homo sapiens, ChIP-Atlas target genes

Method: ChIP-seq peaks within 5 kb of the transcription start site, averaged over public experiments; at most 1,000 genes are listed

Genes ranked by mean peak score (24):
MTRNR2L1, MTRNR2L2, MSH3, DHFR, MTRNR2L8, FRG2C, DUX4, FRG2, SNX16, CNOT3, PHYH, RGPD2, RGPD1, DOCK9, CCDC200, COL23A1, TMEM8B, FAM221B, SIRPB1, UQCRH, LRRC41, ZNF653, LEMD2, ANXA2
